Organism: Schizosaccharomyces pombe
Source: PomBase single-locus phenotype annotations

Genes whose perturbation gives this phenotype (1):
- myo2 (myosin II heavy chain myo2): myo2+ (wild_type, Overexpression, microscopy) PMID:9182664

Further genes annotated to more specific terms (6):
rho1, nuc2, bgs1, sbg1, byr4, tbf1

Phenotype: inviable swollen elongated septated vegetative cell
A cell morphology phenotype in which a vegetative cell is inviable, is swollen, is elongated, and contains one or more septa. In a swollen cell, both length and diameter may be greater than normal, although the cell is only considered elongated if the length:diameter ratio is also greater than normal.
Identifier: FYPO:0002845
Synonyms: lethal; swollen elongated septated vegetative cell
Parent terms: is a inviable elongated vegetative cell; is a inviable swollen elongated vegetative cell; is a inviable swollen vegetative cell with abnormal cell shape; is a inviable septated vegetative cell with abnormal cell morphology; is a elongated septated vegetative cell
Child terms with annotated genes: inviable swollen elongated mononucleate vegetative cell with mislocalized septum near new end (1); inviable swollen elongated mononucleate vegetative cell with normally localized septum (1); inviable after spore germination, without cell division, with swollen, branched, elongated germ tube (4); inviable swollen elongated multiseptate vegetative cell (2)
